# response to fibroblast growth factor (GO:0071774)

Organism: Mus musculus
Source: miEAA, GO Annotations indirect mature

microRNAs (21):
mmu-miR-10a-5p, mmu-miR-10b-5p, mmu-miR-129-1-3p, mmu-miR-129-2-3p, mmu-miR-143-3p, mmu-miR-149-5p, mmu-miR-150-5p, mmu-miR-1896, mmu-miR-1953, mmu-miR-27b-3p, mmu-miR-298-5p, mmu-miR-3057-3p, mmu-miR-3064-5p, mmu-miR-3082-5p, mmu-miR-3085-3p, mmu-miR-3090-3p, mmu-miR-3100-5p, mmu-miR-384-3p, mmu-miR-425-5p, mmu-miR-450b-3p, mmu-miR-5113
